Gene set: RNA 3'-end processing (GO:0031123)
Species: Caenorhabditis elegans
Database: WormEnrichr library GO Biological Process AutoRIF Predicted zscore
Set type: genes predicted for the term from their co-expression with genes already linked to it

Genes (200):
abts-3, acy-2, aex-3, amt-3, apt-9, arcp-1, bug-1, C03H5.6, C24A8.6, C34B4.2, cab-1, camt-1, ccb-1, cdh-1, cdka-1, cest-19, cfi-1, cha-1, ckk-1, ckr-2, clh-2, cmk-1, cpna-5, daf-5, dgk-1,
dgk-3, dgk-5, DH11.5, dmsr-8, dop-2, dop-5, dyc-1, dyn-1, egl-10, egl-19, egl-2, egl-21, egl-8, exc-7, exp-2, F09E5.12, F10E7.9, F21D12.3, F28E10.1, F32B5.7, F54G2.1, flp-19, fmil-1, frm-3, frm-8,
gar-2, gbb-1, gbb-2, gcy-18, gfrl-1, glc-3, glr-1, gpa-7, gpb-1, gpcp-1, gpr-158, grk-1, gsa-1, H10E21.5, H11E01.3, hda-4, hif-1, hlh-30, ida-1, ilcr-1, inx-1, jac-1, jip-1, jnk-1, K02A6.3,
K02F2.5, K05F1.6, K09E4.4, K09F5.6, kcnl-1, kcnl-3, kin-1, kvs-3, lev-10, lgc-39, lgc-56, lin-14, lin-59, lron-5, M02E1.1, madd-2, madd-4, marc-5, mec-1, mef-2, mfsd-6, mgl-3, miz-1, mml-1, mnk-1,
mpz-1, myrf-2, nca-2, ncx-4, ndrr-2, nep-11, nhr-1, nhr-138, nhr-6, nhr-88, nlg-1, nlp-14, nrsn-1, nrx-1, nssp-70, olrn-1, pde-1, pde-3, pde-4, pdfr-1, pghm-1, pkc-1, plc-1, pll-1, prhg-1,
ptl-1, ptp-1, ptp-3, qui-1, R04E5.8, R13H7.2, rbf-1, rga-6, rgs-4, rgs-6, rimb-1, rpi-2, scd-2, sea-2, seb-3, shw-1, sipa-1, slo-1, sma-9, snn-1, snt-4, srsy-2, sul-2, syd-1, syg-1,
T04C9.1, T12A7.2, T13A10.2, T28B11.1, T28D6.5, tax-6, tbc-8, tent-5, tmc-1, tmem-132, toe-4, tpa-1, trk-1, trp-2, tub-2, twk-2, tyra-3, unc-10, unc-103, unc-104, unc-13, unc-14, unc-18, unc-2, unc-25,
unc-26, unc-36, unc-41, unc-49, unc-51, unc-53, unc-7, unc-73, unc-77, unc-79, unc-80, unc-9, VM106R.1, W05F2.7, xbx-5, Y43F8C.3, Y48C3A.5, Y53F4B.12, Y54G2A.26, zag-1, ZC239.6, ZC443.4, zfh-2, zfp-1, zoo-1
